# TMEM55B

Organism: Homo sapiens
Source: miEAA, NPInter precursor

microRNAs (3):
hsa-mir-451a, hsa-mir-24-1, hsa-mir-29c
